male breast cancer
Drosophila melanogaster, Alliance of Genome Resources disease annotations

A breast cancer that occurs in males.

Identifier: DOID:1614
Synonyms: malignant neoplasm of male breast
Parent terms: is a breast cancer; is a Male Breast Neoplasms
Evidence codes: IEA electronic annotation

Associated genes (2):
- Hr96 (Hormone receptor-like in 96): implicated via orthology, IEA based on VDR (Hsa)
- lok (loki): implicated via orthology, IEA based on CHEK2 (Hsa)
